TG(18:0/22:2(13Z,16Z)/20:2n6)
Homo sapiens, Harmonizome dataset HMDB Metabolites of Enzymes

Link: http://www.hmdb.ca/metabolites/HMDB45222
Set type: metabolite
Association: protein-metabolite associations by manual literature curation
Measurement: association by literature curation

Genes (34):
- CES1 (carboxylesterase 1)
- CPT2 (carnitine palmitoyltransferase 2)
- CEL (carboxyl ester lipase)
- PLB1 (phospholipase B1)
- MOGAT2 (monoacylglycerol O-acyltransferase 2)
- LIPA (lipase A, lysosomal acid type)
- LPL (lipoprotein lipase)
- PNPLA3 (patatin like domain 3, 1-acylglycerol-3-phosphate O-acyltransferase)
- PNLIP (pancreatic lipase)
- APOE (apolipoprotein E)
- MGLL (monoglyceride lipase)
- MOGAT3 (monoacylglycerol O-acyltransferase 3)
- CD36 (CD36 molecule (CD36 blood group))
- APOA4 (apolipoprotein A4)
- MTTP (microsomal triglyceride transfer protein)
- CPT1A (carnitine palmitoyltransferase 1A)
- DGAT1 (diacylglycerol O-acyltransferase 1)
- LIPG (lipase G, endothelial type)
- APOA1 (apolipoprotein A1)
- CETP (cholesteryl ester transfer protein)
- SLC27A1 (solute carrier family 27 member 1)
- PNPLA4 (patatin like domain 4, phospholipase and triacylglycerol lipase)
- PNLIPRP2 (pancreatic lipase related protein 2 (gene/pseudogene))
- MOGAT1 (monoacylglycerol O-acyltransferase 1)
- P4HB (prolyl 4-hydroxylase subunit beta)
- LIPF (lipase F, gastric type)
- CPT1B (carnitine palmitoyltransferase 1B)
- LIPE (lipase E, hormone sensitive type)
- PNLIPRP1 (pancreatic lipase related protein 1)
- DGAT2 (diacylglycerol O-acyltransferase 2)
- APOA5 (apolipoprotein A5)
- APOC3 (apolipoprotein C3)
- LIPC (lipase C, hepatic type)
- APOB (apolipoprotein B)
